Organism: Homo sapiens
Source: Enrichr library Rare Diseases AutoRIF ARCHS4 Predictions
Set type: genes associated with a disease
Resource: https://amp.pharm.mssm.edu/geneshot/

Genes (200):
BPNT2, PVR, SELENON, RRBP1, CLTC, IRS1, ATP2A2, DAG1, INPPL1, LRP1, NACC1, SNX33, MINK1, INTS1, ATRN, APP, FLNB, COL5A2, PTPRM, EPHB4, CARM1, VCL, DSP, TRRAP, TRIO,
KIRREL1, CTNNA1, SRCAP, ITPRIPL2, MTOR, FLNA, EP400, NCKAP1, AP3D1, FERMT2, PIP5K1A, CTIF, GCN1, TCF20, TSPAN9, SEC61A1, MAP4, SUPT6H, AFF4, KIF1C, DYNC1H1, SMG5, EPB41L2, APLP2, PLEKHM2,
YAP1, PRRC2B, BMPR2, LARP1, RAD23B, WDFY3, GPR107, NIBAN2, UBE3C, MYO1B, ZFYVE9, GBF1, ATN1, LAMC1, AJUBA, SH3PXD2B, ARHGAP35, PRRC2A, TLN2, CTNND1, NUMA1, SLC20A2, CNOT12, PTK7, AMOTL2,
HCFC1, SLC39A7, BOK, KDM5C, ANKRD52, ACTN4, LMNA, NFE2L1, BCAR1, TMEM63B, NOP9, CIC, BLTP2, HMGXB3, RAI1, LAMB2, MYO1E, TMEM184B, SASH1, DOCK1, MYH9, PKD1, PTPRK, VPS13D, SLK,
TJP1, RAB11FIP5, BCL9L, ACTN1, PIP5K1C, NCOR2, MYO1C, SPTAN1, ZCCHC14, ADD1, PHRF1, RP11-958N24.1, DVL3, HTT, EIF4G1, ATXN7L3, AKT1, PC, MPRIP, MACF1, AMOTL1, LRIG3, TEAD1, LAMB1, HECTD4,
SEC16A, COL18A1, ARHGEF11, PTPN14, ZSWIM8, SKI, TAOK2, CEP170B, PLXNB2, OSBP, DST, ARHGEF17, WNK1, PTPN11, SIK2, RPTOR, FBXL19, HUWE1, NUFIP2, MTCL2, SPTBN1, NOTCH3, PLXNA1, PRPF8, SH3PXD2A,
UPF1, HDLBP, TNPO2, MYOF, TANC1, NOMO1, MEGF8, NAV2, ERF, SREBF2, NDST1, PDXK, SCAF1, FAM168B, KIFC3, ITGB5, NEURL4, ZHX3, TBC1D9B, PKD1P1, CYFIP1, DAB2IP, DIDO1, NPLOC4, SPTBN2,
ZC3H7B, KIF13A, LMTK2, SLC12A4, MICAL3, IFFO2, CDC42BPB, UBR4, COL16A1, TRIP12, ABL1, TNRC18, INF2, RANGAP1, ZDHHC5, MAPKBP1, SERPINH1, H6PD, ARHGEF12, SLC4A2, PHLDB1, HYOU1, GTF3C1, GANAB, ANO6

Gene list: Plagiocephaly
